# negative regulation of entry of bacterium into host cell

Organism: Sus scrofa
Source: Gene Ontology annotations
Aspect: biological process
Evidence codes: IEA electronic annotation

Any process that stops, prevents or reduces the frequency, rate or extent of entry of bacterium into host cell.

Genes annotated directly (1):
- ITGAV (integrin subunit alpha V): involved in, IEA

Identifier: GO:2000536
Synonyms: negative regulation of bacterial entry into host cell; negative regulation of invasion of bacteria into host cell
Parent terms: is a negative regulation of biological process; is a regulation of entry of bacterium into host cell
Regulates: negatively regulates entry of bacterium into host cell
